regulation of double-strand break repair via homologous recombination (GO:0010569)
Caenorhabditis elegans, WormEnrichr library Coexpression Predicted GO Biological Process 2018

Set type: genes predicted for the term from their co-expression with genes already linked to it

Genes (200):
aap-1, acly-2, ani-1, ani-2, ani-3, apc-1, apc-17, aspm-1, athp-2, atl-1, atm-1, bmk-1, C17G10.1, catp-6, cdk-11.1, cec-10, cep-1, cfp-1, chl-1, cin-4, cku-70, clk-2, coh-3, coh-4, cpb-3,
cua-1, cye-1, dcr-1, ddb-1, depd-5, dhc-1, dna-2, dog-1, drh-3, drp-1, drsh-1, ect-2, eel-1, egg-4, egl-45, ego-1, elpc-1, eri-1, exo-1, F25G6.9, F26F2.7, F52C6.3, fan-1, fbf-1, fbf-2,
fcd-2, gcn-2, gex-3, gla-3, glh-2, glp-1, gly-14, gon-4, gro-1, hcp-1, hcp-2, hcp-4, him-1, him-17, hira-1, hrde-1, hsr-9, htp-3, icp-1, ima-2, imb-3, immt-2, ints-1, ints-2, ipla-3,
isw-1, K12D12.5, kca-1, kin-18, klp-18, klp-19, let-363, let-99, lex-1, lin-5, mel-28, met-2, mog-7, mre-11, mrp-7, msh-2, msh-5, msh-6, mtk-1, mtr-4, mut-14, mut-7, natc-1, nfi-1, nfx-1,
nmy-2, nol-9, nop-1, nos-1, npp-10, npp-14, npp-15, npp-16, npp-21, npp-3, npp-6, npp-9, nrde-1, nrde-2, ntl-2.2, ocrl-1, orc-1, par-4, parg-1, parn-1, pash-1, pgap-1, pigo-1, plk-2, pms-2,
pold-1, pole-1, polq-1, prde-1, prg-1, psme-4, puf-8, R05D3.12, rad-50, rcor-1, rde-1, rga-3, rict-1, rme-2, rod-1, rpn-2, rrf-3, rsa-2, rtel-1, sac-2, sart-3, scc-1, scc-2, scc-3, sdha-2,
sel-5, sep-1, set-9, shq-1, sin-3, sinh-1, smc-4, smg-3, smg-8, smgl-1, smgl-2, snpc-1.2, spd-1, spd-2, spd-5, spr-5, sqv-5, srgp-1, such-1, T16G12.6, tat-3, tbc-2, tbcd-1, tbck-1, thoc-2,
tim-1, toca-2, toe-1, top-3A, tpp-2, tra-2, trr-1, ubr-1, ubr-5, ufd-3, ulp-1, vha-7, vps-16, vps-18, vps-51, wago-4, wee-1.3, wrn-1, xpb-1, xpc-1, xpf-1, Y54E10A.11, ZK973.1, znfx-1, zyg-9
